# extracellular negative regulation of signal transduction

Organism: Rattus norvegicus
Source: Gene Ontology annotations
Aspect: biological process
Evidence codes: IEA electronic annotation; ISO sequence orthology

Any negative regulation of signal transduction that takes place in extracellular region.

Genes annotated directly (1):
- Zfp653 (zinc finger protein 653): involved in, IEA; ISO

Identifier: GO:1900116
Synonyms: down regulation of signal transduction in extracellular region; down-regulation of signal transduction in extracellular region; downregulation of signal transduction in extracellular region; negative regulation of signaling pathway in extracellular region; negative regulation of signalling pathway in extracellular region
Parent terms: is a negative regulation of signal transduction; is a extracellular regulation of signal transduction
